negative regulation of androgen biosynthetic process (GO:2000180)
Homo sapiens, miEAA, GO Annotations indirect mature

microRNAs (37):
- hsa-miR-6817-3p
- hsa-miR-6792-3p
- hsa-miR-6872-5p
- hsa-miR-124-3p
- hsa-miR-6867-5p
- hsa-miR-6892-3p
- hsa-miR-129-1-3p
- hsa-miR-129-5p
- hsa-miR-3615
- hsa-miR-7110-3p
- hsa-miR-24-3p
- hsa-miR-574-5p
- hsa-miR-16-5p
- hsa-miR-6749-3p
- hsa-miR-6814-3p
- hsa-miR-642a-5p
- hsa-miR-670-3p
- hsa-miR-6769b-3p
- hsa-miR-548an
- hsa-miR-4328
- hsa-miR-527
- hsa-miR-3124-3p
- hsa-miR-1238-3p
- hsa-miR-4691-5p
- hsa-miR-4723-3p
- hsa-miR-2276-5p
- hsa-miR-29c-3p
- hsa-miR-4469
- hsa-miR-4455
- hsa-miR-30d-3p
- hsa-miR-129-2-3p
- hsa-miR-518a-5p
- hsa-miR-29c-5p
- hsa-miR-30a-3p
- hsa-miR-6873-3p
- hsa-miR-3183
- hsa-miR-30e-3p
